# Chromosome 17

Organism: Gallus gallus
Source: miEAA, miRBase Chromosomes mature

microRNAs (24):
gga-miR-12230-5p, gga-miR-126-3p, gga-miR-126-5p, gga-miR-1465, gga-miR-1705, gga-miR-1707, gga-miR-1753, gga-miR-181a-5p, gga-miR-181b-2-3p, gga-miR-181b-5p, gga-miR-199-3p, gga-miR-199-5p, gga-miR-219a, gga-miR-219b, gga-miR-3528, gga-miR-455-3p, gga-miR-455-5p, gga-miR-6696-3p, gga-miR-6696-5p, gga-miR-6712-5p, gga-miR-7441-3p, gga-miR-7441-5p, gga-miR-7442-3p, gga-miR-7442-5p
